regulation of actin filament polymerization
Candida dubliniensis CD36, Gene Ontology annotations

Any process that modulates the frequency, rate or extent of the assembly of actin filaments by the addition of actin monomers to a filament.

Identifier: GO:0030833
Synonyms: regulation of actin polymerization
Parent terms: is a regulation of actin polymerization or depolymerization; is a regulation of protein polymerization
Regulates: regulates actin filament polymerization
Child terms with annotated genes: negative regulation of actin filament polymerization (1)
Aspect: biological process
Evidence codes: IEA electronic annotation

Genes annotated directly (2):
- ARC15 (Arc15p): acts upstream of or within, IEA
- ARC18 (Arc18p): acts upstream of or within, IEA

Further genes annotated to more specific terms (1):
CD36_21070
